Organism: Mus musculus
Source: Mouse Genome Informatics, Mammalian Phenotype annotations of single-gene genotypes

Genes whose perturbation gives this phenotype (58):
- nur27: nur27/nur27 PMID:12955145
- Srrm4 (serine/arginine repetitive matrix 4): Srrm4<bv>/Srrm4<bv>
- nur58: nur58/nur58
- nur57: nur57/nur57
- Atf2 (activating transcription factor 2): Atf2<tm1Glm>/Atf2<tm1Glm> PMID:8538792
- Jag1 (jagged 1): Jag1<Mhdahtu>/Jag1<+>
- nur51: nur51/nur51
- Ush1g (USH1 protein network component sans): Ush1g<js-seal>/Ush1g<js-seal> PMID:1927362; Ush1g<js-2J>/Ush1g<js-2J>; Ush1g<js-3J>/Ush1g<js-3J>
- Mhdaabe19: Mhdaabe19/Mhdaabe19<+>
- Cm (coloboma deletion region): Cm/+ PMID:7283170
- Ap1g1 (adaptor protein complex AP-1, gamma 1 subunit): Ap1g1<fgt>/Ap1g1<fgt> PMID:27090238
- Cdh23 (cadherin related 23 (otocadherin)): Cdh23<v-Alb>/Cdh23<v-Alb> PMID:9021139; Cdh23<v-7J>/Cdh23<v-7J>; Cdh23<v-J>/Cdh23<v-J>; 1 more
- Pcdh15 (protocadherin 15): Pcdh15<av-5J>/Pcdh15<av-5J> PMID:16799054; Pcdh15<av-Jfb>/Pcdh15<av-Jfb>; Pcdh15<av-6J>/Pcdh15<av-6J> PMID:16887306
- Mhdaabe10: Mhdaabe10/Mhdaabe10<+>
- Kcne1 (potassium voltage-gated channel, Isk-related subfamily, member 1): Kcne1<pkr>/Kcne1<pkr> PMID:11003695
- Tomt (transmembrane O-methyltransferase): Tomt<m1Btlr>/Tomt<m1Btlr> PMID:18794526
- nur41: nur41/nur41
- Pou4f3 (POU domain, class 4, transcription factor 3): Pou4f3<ddl>/Pou4f3<ddl> PMID:15254021
- Ush1c (USH1 protein network component harmonin): Ush1c<dfcr-2J>/Ush1c<dfcr-2J> PMID:14519688; Ush1c<dfcr>/Ush1c<dfcr> PMID:14519688; Ush1c<tm1Bkts>/Ush1c<tm1Bkts> PMID:17174357; 3 more
- nur74: nur74/nur74
- Slc26a4 (solute carrier family 26, member 4): Slc26a4<m2Btlr>/Slc26a4<m2Btlr>
- Clic5 (chloride intracellular channel 5): Clic5<nmf318>/Clic5<nmf318>
- Grxcr1 (glutaredoxin, cysteine rich 1): Grxcr1<pi-tde>/Grxcr1<pi-tde> PMID:12405956
- nur26: nur26/nur26 PMID:12955145
- Tim (translocation induced circling mutation): Tim<T(4;17)3Lws>/Tim<+> PMID:2320026
- Pou3f4 (POU domain, class 3, transcription factor 4): Pou3f4<sdl>/Pou3f4<sdl> PMID:23606368; Pou3f4<sdl>/Y PMID:23606368
- Kcnq1 (potassium voltage-gated channel, subfamily Q, member 1): Kcnq1<vtg-2J>/Kcnq1<vtg-2J>; Kcnq1<vtg-3J>/Kcnq1<vtg-3J>; Kcnq1<vtg-4J>/Kcnq1<vtg-4J>; 1 more
- Lrig3 (leucine-rich repeats and immunoglobulin-like domains 3): Lrig3<Gt(LST016)Byg>/Lrig3<Gt(LST016)Byg> PMID:19004851
- Neurod1 (neurogenic differentiation 1): Neurod1<m1Btlr>/Neurod1<m1Btlr>
- Mcoln3 (mucolipin 3): Mcoln3<Va>/Mcoln3<+>; Mcoln3<Va>/Mcoln3<Va>
- Sox2 (SRY (sex determining region Y)-box 2): Sox2<ysb>/Sox2<ysb> PMID:12036291
- Myo7a (myosin VIIA): Myo7a<sh1>/Myo7a<sh1> PMID:15389316; Myo7a<sh1-6J>/Myo7a<sh1-6J>; Myo7a<sh1-13J>/Myo7a<sh1-13J>; 1 more
- nur59: nur59/nur59
- Chd7 (chromodomain helicase DNA binding protein 7): Chd7<Todo>/Chd7<+> PMID:11919684; Chd7<Mt>/Chd7<+> PMID:11919684; Chd7<Lda>/Chd7<+> PMID:11919684; 4 more
- Slc12a2 (solute carrier family 12, member 2): Slc12a2<tm1Bhk>/Slc12a2<tm1Bhk> PMID:10683373; Slc12a2<tm2Bhk>/Slc12a2<tm2Bhk> PMID:10683373; Slc12a2<K842*>/Slc12a2<K842*> PMID:24009395
- Mhdaabe025: Mhdaabe025/Mhdaabe025<+>
- Mafb (MAF bZIP transcription factor B): Mafb<kr>/Mafb<kr>
- skax1: skax1/skax1 PMID:12955145
- mix: mix/mix<+> PMID:11718241
- Lhfpl5 (lipoma HMGIC fusion partner-like 5): Lhfpl5<tm1Kjn>/Lhfpl5<tm1Kjn> PMID:17876667
- Mhdaabe18: Mhdaabe18/Mhdaabe18<+>
- Tbx10 (T-box 10): Tbx10<Dc>/Tbx10<+> PMID:5297683
- Tmc1 (transmembrane channel-like gene family 1): Tmc1<dn>/Tmc1<dn>
- Atp2b1 (ATPase, Ca++ transporting, plasma membrane 1): Atp2b1<Tg(Thy1-CHMP2B*)1Rene>/Atp2b1<Tg(Thy1-CHMP2B*)1Rene> PMID:27329763
- Scn8a (sodium channel, voltage-gated, type VIII, alpha): Scn8a<7J>/Scn8a<7J>
- Sacc: Sacc/Sacc<+> PMID:16972005
- Whrn (whirlin): Whrn<wi>/Whrn<wi> PMID:14098314
- Atp2b2 (ATPase, Ca++ transporting, plasma membrane 2): Atp2b2<Obv>/Atp2b2<Obv> PMID:18974863; Atp2b2<dfw-i5>/Atp2b2<dfw-i5> PMID:23792079
- Lmx1a (LIM homeobox transcription factor 1 alpha): Lmx1a<dr-J>/Lmx1a<dr-J> PMID:10842066; Lmx1a<dr-2J>/Lmx1a<dr-2J>; Lmx1a<dr-10J>/Lmx1a<dr-10J>; 4 more
- nur29: nur29/nur29 PMID:12955145
- Myo6 (myosin VI): Myo6<Mhdatlc>/Myo6<+> PMID:10900098; Myo6<sv>/Myo6<sv> PMID:7493015; Myo6<sv-2J>/Myo6<sv-2J>; 5 more
- Celsr1 (cadherin, EGF LAG seven-pass G-type receptor 1): Celsr1<ctb-2J>/Celsr1<ctb-2J>; Celsr1<ctb>/Celsr1<ctb>
- nur42: nur42/nur42
- Dfb: Dfb/Dfb<+>
- Cacng2 (calcium channel, voltage-dependent, gamma subunit 2): Cacng2<stg>/Cacng2<stg> PMID:15283975; Cacng2<stg>/Cacng2<stg> PMID:2289471
- nur60: nur60/nur60
- nur28: nur28/nur28 PMID:12955145
- Varc: Varc/Varc<+>

Phenotype: head tossing
repetitive flailing of the head in multiple directions
Identifier: MP:0005307
Parent terms: is a abnormal head movements; is a stereotypic behavior
